# DNA-directed DNA polymerase activity

Organism: Bos taurus
Source: Gene Ontology annotations
Aspect: molecular function
Evidence codes: IBA biological aspect of ancestor; IDA direct assay; IEA electronic annotation; ISS sequence or structural similarity

Catalysis of the reaction: deoxynucleoside triphosphate + DNA(n) = diphosphate + DNA(n+1); DNA-template-directed extension of the 3'-end of a DNA strand by one nucleotide at a time.

Genes annotated directly (4):
- POLB (DNA polymerase beta): enables, IDA PMID:3930505; IEA; ISS; IBA
- POLD3 (DNA polymerase delta 3, accessory subunit): contributes to, IBA
- POLD4 (DNA polymerase delta 4, accessory subunit): contributes to, IBA
- PRIMPOL (primase and DNA directed polymerase): enables, IEA; ISS; IBA

Genes annotated directly: enables, IEA (17):
- A0ABI0NQN4
- POLE (DNA polymerase epsilon, catalytic subunit)
- POLG2 (DNA polymerase gamma 2, accessory subunit)
- POLM (DNA polymerase mu)
- POLQ (DNA polymerase theta)
- BABAM2 (BRISC and BRCA1 A complex member 2)
- A0ABI0P1R5
- POLI (DNA polymerase iota)
- POLK (DNA polymerase kappa)
- POLA1 (DNA polymerase alpha 1, catalytic subunit)
- A0ABI0P1G1
- LYRM1 (LYR motif containing 1)
- A0ABI0NR23
- TERT (telomerase reverse transcriptase)
- A0ABI0NTA4
- DNTT (DNA nucleotidylexotransferase)
- REV1 (REV1 DNA directed polymerase)

Genes annotated directly: enables, IEA; IBA (6):
POLD1, POLG, POLH, POLL, POLN, REV3L

Identifier: GO:0003887
Parent terms: is a DNA polymerase activity
